Organism: Homo sapiens
Source: Harmonizome dataset ENCODE Transcription Factor Targets (part 4 of 4)
Set type: transcription factor
Association: target gene-transcription factor associations by binding of transcription factor near transcription start site of gene
Measurement: transcription factor DNA-binding by ChIP-seq

Genes, continued:
C1orf50, ASB8, NUSAP1, RER1, CFAP184, B4GALT5, PLK2, GDAP1, FYCO1, CCDC43, PITPNM3, SRCIN1, CCL1, LDLRAD3, ATG14, MRPS31, OIP5-AS1, CTDNEP1, COL1A1, PIGZ, ADGRA3, NMB, RAP2B, SHOC2, NRIP1,
MRPL9, CELSR3, HEATR9, ATP9A, BLOC1S2, ZNF436-AS1, SERINC3, TMEM248, LETM2, PPP2R5B, PRDX1, LOC100505622, POLR3A, SLX9, KIF3B, LSP1, HOXA1, ZNF787, AP4B1, SUGT1P1, ZNF280C, SNRPD1, SNORD22, KLF16, MIR4453HG,
CPSF6, PSMC2, LRPAP1, SACK1F, SERF2-C15ORF63, PNO1, C6orf52, TPP1, SDE2, SNORD26, CCDC107, NUDT19, EOLA1, TRIM23, OXR1, CRIP1, CEP83, AHNAK2, WDR44, AP2A2, NOL9, ZNF589, CEP78, RPS10, GINS2,
TMEM230, NAA35, SH2D3A, C8orf44-SGK3, COMTD1, MRPL17, AKAP8L, GPN3, CINP, EFNB2, PHETA1, MKLN1, FOXN3, SRRM1, DNAJB5, RPL31, TBCB, PSD3, FAHD2A, ANKRD36, ZNF710, DTYMK, OPHN1, ZDHHC7, LZTR1,
OAZ3, WNT5A, KLHL24, CIZ1, RASD1, WDR26, GAK, VAMP3, MAN2A2, CLIP1, UBE2N, NOXO1, SGF29, ADIPOR2, HINT1, ZBTB25, NR2F1, DPY19L4, DLEU1, SEC23B, NPAS2, NEMP2, INPP5E, PTP4A3, SPMIP8,
SPTLC2, POP4, RIPK2, COQ5, DR1, TPGS1, CUL7, NUCKS1, COX5B, LRRC8C-DT, AFG1L, DNMT3A, MPC1, ARHGAP23, FJX1, MIR4276, TPM2, NAXD, DNAJC25-GNG10, NAA30, MIMS1, CRTC2, PABPC4, RHOV, GIPC1,
TUFM, CCDC77, WDR73, NUB1, FLCN, SNRNP48, MIR425, ZNF823, ARHGEF3, SETD7, ZSWIM5, TMEM259, GBP6, EHBP1L1, NECTIN3-AS1, RNF157, DNAJC2, TRAF7, NRDC, RBMXL1, YWHAB, MRPS5, TRIM65, DYNC1LI2, TNFRSF1A,
RANBP2, SNORA50C, COQ10A, NPR3, FKBPL, GPI, ELFN2, PCNX3, DHX37, TMEM120B, YARS2, BTBD7, IFT172, GLO1, NKIRAS1, HOXD4, HEG1, ANLN, GDPD5, U2SURP, PRPF3, MED31, STK11IP, RBM39, MRE11,
PURG, C1orf122, MFSD11, EPG5, PINK1, BFSP1, EGFEM1P, HEATR1, CENPF, NME2, CRISPLD2, LIPT1, WDR18, ALAS1, FEM1C, RAET1E, NFYA, FBXO45, ZNF280D, TBC1D13, INTS12, GCLM, CDC123, PEX12, SMDT1,
INTS1, MIR4781, STX5, DDX27, ATP11A, LCK, TCEA2, PCIF1, SF1, DDX49, SREBF2, CYBC1, ACP4, VPS28, HYKK, TTC7A, PACSIN3, PGM1, NAGA, MATCAP2, SNORA26, FAM168A, SFXN2, LCOR, S1PR4,
RNF167, HERPUD1, MRPL41, MPPE1, ZNF503-AS2, MAST2, USP14, TNFRSF10A, KIF2A, CSF3, ATP13A2, BIVM, NVL, UTP18, NAA50, OASL, GOT2, LOC100505782, ITSN1, MAP4K4, ANAPC2, KCNJ11, SEC22C, TMED1, EIF3A,
TMCC1, ARL5C, SERINC1, BTC, VPS13B, SMIM19, SKA3, PIGP, REEP3, RNF20, ACTG1, FAIM2, MIA2, PRCC, HDGF, TMED10, SNORD88A, SP5, RNASEH2B, CEBPG, CD63, C18orf54, HES1, HABP4, PLCXD2,
IER3IP1, OMA1, BRWD1, SDHAF1, GRB2, PFN1, ALDH18A1, DOCK6, ARHGEF17, CD160, EDRF1, CDC42, LRRIQ3, NAA40, FKBP9, AHCY, SLC25A3, NSMCE3, MAML1, WDR35, SHTN1, RECQL, BCOR, MIR1915HG, GTF2A2,
ITPR2, ADARB1, ALG9, KTI12, ADI1, PTCD1, PLEKHA2, RPL18, EGLN3, PABPN1, DPH7, OFD1, WBP11, FDX2, CXADR, NMRAL2P, CA12, SLC12A4, PHF1, NEMP1, DVL1, RCHY1, FBXL13, SNORD59A, SNORD36C,
POT1, SNU13, MOB3A, BAG2, H2AC6, FBXL15, OGA, TOP6BL, PORCN, GGCX, RLF, PTPRS, GPR107, MCM5, RAC3, PMF1, TCOF1, ARNT, LRRC20, PANK2, OAT, STAM, XRCC2, TRMO, ROPN1L,
LGSN, SPACA9, FABP3, PPFIA1, NUDT5, ACADVL, RPL23A, NUP42, ZMPSTE24, MIR4426, ARSK, YPEL3, UBAP2L, TTC38, RPL28, XK, TBC1D31, FA2H, ZBTB6, SSH1, STT3A, POLR1G, LOC100506469, MBD5, MRAS,
SLC44A1, CSTB, DDX39A, NUP50, RBM26, SMAD3, SFXN3, LYRM7, CDK19, RHBDD2, CARNMT1, SELENON, TGFB1I1, MLLT6, LINC03040, MCEE, RIOK2, IRGQ, ESAM, ARHGAP45, TMOD1, SPIDR, ONECUT2, LATS2, RPA1,
MLLT11, CDKN2B-AS1, CACNB1, CCAR2, LINC01588, POLR2E, TRMT10A, CDKL5, WNT10B, NELFCD, CETN3, GATAD1, ARHGAP26, FAT1, RESF1, ZNF362, LPCAT1, RFESD, ECE1, RPL13AP5, IP6K1, ZNF562, LOC339803, MIR4530, LRRC59,
MCUB, PPP1R2, BCLAF1, LRRC49, CCDC112, GPR62, RCAN1, C5orf22, MCCC1, ACCS, LINC00111, ARV1, MIR3143, BCAN, TAF9, MPDU1, TPGS2, NCAPG, GSK3A, LOC100129917, POGK, ZNF571, YLPM1, TRIM33, ZNF706,
PRICKLE4, EDEM3, FOS, TMEM243, CEP126, ZNF197, PNKP, RELT, TPD52L1, FH, TMEM44, CALHM2, FXN, WDR81, ORC5, CLPTM1, PACC1, PKN1, FGD3, H4C11, GAREM1, AGO3, CFAP119, TAOK1, NKAPD1,
ZNF180, ZC3H13, ACP1, RND3, FEN1, MTMR10, RNLS, ZBTB7C, CDA, PUF60, FBLN5, CNOT2, PNN, AFTPH, SPPL3, TNFSF11, SNRPD3, BTBD1, TMEM223, SMARCA4, UBE2D2, RELB, ARL2-SNX15, ZNF236, YBX1,
C1orf226, LINC00265, GDE1, PDYN, SAP18, LOC100499484, BCL2, ZFP91-CNTF, ADAP1, METTL1, ZBTB17, TRIM47, UBE3C, RBFOX2, MTPAP, RPL29P2, COQ4, CIT, VPS26A, ECI2, UROD, NARS1, COASY, TRAPPC6A, NNT,
PDP2, EFHC1, NOTCH1, GUCY2EP, C22orf46P, NOPCHAP1, GOLGA7, MBLAC2, DOCK5, SNORD88B, MIR4500HG, SLC38A1, TUBG1, P4HB, HS3ST1, ARL4D, ATP6V0A1, DNPH1, CKAP2, SATL1, UBR1, TIPE2, CSRNP1, COPS4, URB1-DT,
PSMA5, HP1BP3, PLEKHA3, SLC36A1, HILPDA, LDHA, TCP11L1, NIPA1, VPS26C, FMR1, MON2, DCTN5, MIR191, CENPB, NOL11, DGKH, DNPEP, BICD1, BHLHE40, COBL, EML6, GNAT2, PHLDA2, DHX30, HACD3,
NCKAP1, OLR1, PRR12, COL4A4, TMF1, KTN1-AS1, DHX34, THOC5, MRPL58, CHPF, LACTB, NSRP1, DDX55, MIEN1, MLF2, DIAPH1, TSTD2, ZNF644, SSR3, NDUFA13, MIR4492, AFDN, MAN2B2, QSOX1, DHRS1,
RIC1, KIAA1958, NOVA2, QDPR, FIBP, ZNF519, GARS1, SNX3, SEC61B, SCRN2, MIR2277, MCM4, MTPN, PEX39, TMEM129, FDFT1, SLC2A8, CCDC59, TXNL4A, GCSAM, BMP2K, PHF23, PTPN21, VANGL1, ITGAL,
ABLIM2, ZNF367, MDK, PKN3, ZNF613, AP4E1, VWA8, HOMER1, THAP8, ESRP2, OXNAD1, RIC8A, MIR3610, SCARB1, RAB2B, LIN52, DPF2, ATP23, NSDHL, PMS2P3, B3GAT2, FAU, SYMPK, ESCO2, UQCRFS1,
CRYGN, VAPB, MARS1, MVB12B, PLEKHH3, WIPI1, DHRS4-AS1, TK2, SNORD36A, KCNN3, RBSN, SLBP, H2BC17, PNPLA2, TAB2, RAP1B, PRP4K, SAPCD2, CNOT10, NDUFS5, AP1B1, ZNF101, PDE4DIP, DYNC1I2, OXSM,
CLTC, DUSP12, IL1RAP, ZDHHC17, GPRC5C, PCNX1, ABCB6, EZR, STK38, KHDRBS3, TUBA4B, ENTPD3-AS1, PPM1A, DDX5, CDAN1, SPTBN2, RNF4, MRPL45, SH3BGRL3, HSPB9, CBX3P2, TLCD5, CCDC137, RAB31, BMS1P4,
LSM4, MIR4795, CRTC3, POC1A, DCTN1, ZFAND6, MAP4K3, ANKLE2, MON1B, BRD3, MSH2, LETM1, SRP9, SLC10A3, TEFM, UBE2D4, TNS3, SUCO, CERS2, KIF11, GPATCH3, SUCLA2, TNRC6B, ATG4C, CRK,
CACNA2D1, CD276, SLC71A2, KLHDC3, DNTTIP2, ZNF611, STRBP, SNAI2, SIN3B, IFRD2, METTL18, SFMBT1, TSPAN32, MAPKAPK5, RMND1, MIR3912, NIN, MCMBP, PCNA-AS1, CYP4F12, PHF19, VTRNA1-1, PEAR1, OTX1, TOMM20L,
SLC36A4, HERC4, INTS3, CRNDE, FKBP15, DCPH1, GIT1, NTN3, DNAJB14, ZHX1, CKLF, STX3, GEMIN2, LOC284023, SMIM10L2B, NFKBIE, KIAA0232, BYSL, ST6GALNAC4, RPS6KA4, HCG11, SYNC, SNX1, ENOPH1, CAMSAP1,
POLR2C, RNF34, AKR1B15, SRMS, RABGGTA, TMEM260, NCCRP1, MED18, OAS1, C19orf44, GALNS, ATAD3B, MIR4651, EFEMP2, ECSIT, GET1, KLHDC1, LOC100507634, HEATR3, RO60, FBXO34, RNF213, RBMS1, ANKZF1, SELENOK,
ABI1, TTC16, P2RX5-TAX1BP3, GNA12, NXF1, UBE2C, GDF1, GPHN, SH3PXD2A, DESI1, SNHG28, MIR1469, MIF4GD, FGFR1OP2, SSBP2, ZFP90, PHGDH, SERPINI1, CACUL1, YDJC, FUNDC2, SETX, TMEM219, DXO, DNAJC5,
SNAI1, ABCG2, DDX10, TBCE, LRP1B, C2CD3, MTMR12, ZNF548, TMEM69, LGR6, CLBA1, DYNC2I1, NUP160, ACTR3B, RAB2A, NDUFB6, COLGALT1, UQCRH, PTPRCAP, NUP54, DMAC2L, SPPL2A, CCNP, FAM222B, DUSP16,
EIF2A, RAB1A, BRI3, SLC7A6OS, BAZ2A, HSPA4L, RASL10A, MRPL30, EVI5L, PRR14, GEMIN4, HSP90AB1, ATP2A3, ULK3, CWC25, SLFN5, BUD31, ZNF202, CCNG2, STXBP1, KDM4B, RPL35, FXYD7, SLC38A7, TCAF1,
KPNA4, CCDC83, SPAG1, MFSD8, SLC22A15, PAQR5, GTF3A, EFNA5, YRDC, MED4, SLC29A2, CCDC171, GLB1, CIAO3, MICAL3, HAPSTR1, PSMG3, MIR591, ENOX1, WDR13, FNBP1, TATDN2, HERC6, CCDC169, PFN4,
CCDC88C, ACD, WDR43, ATG4B, ORAI3, PSKH1, RPL39, TRIM29, DUSP5, BAMBI, ZNF680, SETDB1, NECTIN3, LOC100507501, UHMK1, CDCA7, H2BC10, GPRASP1, UQCR10, CASTOR1, FHL3, DDX60, SPG21, PSPC1, IFT81,
USP15, FBXW7, LOC100131655, INTS4, GRSF1, TMEM64, ZNF446, LOC100630923, HEBP2, KIF15, ASB13, DNLZ, ARF6, TAF1D, MSX2, PTS, NAT9, TEN1-CDK3, PYGM, FAM50A, BCL2L15, CISD1, RPP38, SRCAP, POLD2,
ZDBF2, MGST3, C18orf32, PPP4R3A, HSPA12A, CEP112, DIS3L2, NEIL2, FOXK1, CPE, DSE, MED27, LMBR1, KHDC1, CHD8, TBK1, RIMKLB, LINC00467, TINF2, ANKRD13B, MIR659, UTP20, IGBP1, ASL, NRARP,
PSMD9, C9orf163, RNF168, PCDHGB7, C1QL4, RPL27, AIMP1, SNORD1C, NHEJ1, AMMECR1L, CEP250, WARS1, SNHG12, MIPOL1, ACSM4, DIP2A, DYNC1LI1, GID4, MDC1, SURF4, TMEM160, PRR7, EWSAT1, HCFC2, TM4SF1,
BLTP2, ABITRAM, STK16, TMEM141, TMEM86B, HIGD1A, PTDSS2, HLCS, TOMM70, LMBRD1, SRSF3, CCDC117, TRAPPC3, SLC50A1, JADE3, ODF2, AAK1, ESPNP, MOCS2, LMLN, GTF2H3, CIDECP1, LIG1, PEG10, TMEM53,
SNORA13, FAM13B, FSCN1, ATP1A1-AS1, PLD1, COQ7, ENOX2, EIF4A3, DCLRE1B, TRIM72, WBP2NL, PHF5A, PEX6, FGFR1, PITHD1, TADA2B, INTS14, RPS29, TRMU, PPP1CB, SNORD104, ZDHHC13, ZMYM4, SRSF8, NFATC2IP,
NUDT16L1, TFDP1, ACTB, WDFY2, NEK7, VCF2, ZFTRAF1, EID2B, PKMYT1, ZNF821, TIMM44, MFAP4, MIR92B, AGL, CFAP61, ZMYM6, CFAP43, PAXBP1, SYNGR4, URGCP-MRPS24, FYRD1, ZNF775, PIK3R4, CHD3, GTF2IRD2,
MSX1, ALDH6A1, ATG4A, LCA5L, MRPL3, LOC100506746, WDR24, CFAP69, SNRNP200, ASPHD1, TMEM184C, ACTN1, KRT7, TEP1, PLCG1, FGGY, THBS3, ZNF575, PBX4, AFG2B, SC5D, DYNLT3, ST6GAL1, POLR2I, YWHAE,
METTL3, CDNF, RAD23A, PHF20, ISY1-RAB43, SMAP2, CEP68, RIN1, TMEM102, AFG3L2, CDK2AP1, PAM16, METTL23, DANCR, PAFAH1B3, KCNN1, PTPN13, SMAD5-AS1, ZNF670, PELI2, KLHL13, LENG9, MICOS10, ID1, MORN5,
TAF3, TWSG1, PKP3, PPP2R1A, CHD9, FAM234A, CASP6, PTBP1, NT5C3A, DSP, IPO9, C6orf120, PCGF6, MBOAT7, RETSAT, DNAJC3, KLF13, DIAPH2, MAST1, COTL1, LARP1B, CDK12, LINC00028, RFC1, ZNF48,
MIR20A, SURF1, GALNT14, MIR548AD, ABCD3, GBX2, PSD, TIMM29, SRRT, GPC5, CD164, EGLN2, NSUN3, PRKAG2, ZC3H12C, MTDH, MED24, ARPC1B, C1orf53, CDR2L, MED14, KLF10, TROAP, NPHP4, LOXHD1,
LONRF1, ADISSP, PHF10, UTP14A, PDCD7, FARSB, AVIL, ATP6V0D1, USP33, SETD2, POLDIP3, DPYSL5, ATF7, TMEM14A, TLE4, SLIT2, ZMYND12, RAB17, CAPS2, MTREX, NARS2, PRH1-PRR4, IFT70B, TRIM3, BNIP3,
SPTAN1, TOR4A, VIPAS39, KRABD3, PI4KA, SSTR1, SPATA12, C3orf18, SIK2, H4C2, LOC100507250, ENTREP3, BBS9, NF2, HCG25, MIR3684, CERS1, SPATA20, CSRNP2, PLXDC1, PIAS3, SLC39A3, WASHC2A, KCNK15, VIRMA,
ZNF687, H2BC15, DNAJC19, ABHD14A, MAIP1, ARID4A, TFAM, RABEP2, HDHD3, BHLHE41, GPAT3, ABCC1, OSBPL7, NFXL1, TSACC, SCFD2, STX18, CHGB, C17orf78, SLC15A4, ATAD2, FNIP1, GBP3, DACT3, LOC220729,
KRT8, PIGW, RPL22, SRD5A3, FAM151B, NUP62CL, AP5S1, LOC284865, VPS13D, CPEB4, ATP8A1, ZBED5, SNORD49A, NANP, BRICD5, MAP3K10, APTX, CDK5RAP3, VPS18, NCAPD3, FAM120C, EBP, CLN8, MED23, EPHX2,
TSPAN4, ZNF146, KLHL12, PALS1, LOC100131564, GALM, SELENOO, SEMA4F, ZNF670-ZNF695, MIR132, NHP2, SARM1, DDX20, VGLL4, ELK4, SEPTIN2, PPP4R1L, ANO6, STX1A, TMEM65, CEP290, TYMSOS, MST1P2, HYAL2, TNIP2,
EID2, SCAF1, CYTH3, PACS2, PHAX, PRKACB, SCAP, BCAP29, GARIN5A, ABCF2, AIRIM, LOC100507564, SLC38A2, MAPK11, PGPEP1, ZNF668, RBFA, UACA, ELOA, HSD17B4, CTDSP2, UTP3, PDK2, ZNF708, ZFP37,
CMC2, CD58, BZW1, RWDD4, ZCCHC9, SLC66A3, UBE3B, KRT34, SCARNA2, GALNT2, KDM2A, MINDY1, TMEM87A, PAQR3, MIR9-2, TRUB1, STAG2, TPD52L2, ZKSCAN5, ZNF76, USP43, RPS8, MIR125B2, HEMK1, GINS4,
BEGAIN, ZBTB37, CDCA4, HNRNPA0, RNF113A, H4C12, EFCAB13, MIR3613, CNOT7, SCRN3, KDSR, G2E3, SMC6, TPD52, IAH1, TBL1X, TTLL4, ZNF253, ZNF783, SNAI3, DPH3, MRPS30, AMZ2P1, STKLD1, EEF1AKMT1,
CDCA3, ZBTB41, MKNK2, HIBCH, EPS8, GRPEL2, CCDC85C, PTGES3, LOC646938, CDC34, MC5R, SUMO2, STIM1, HSPA9, ZSWIM4, ELN, ENTPD7, SLC34A3, RAD21, CDC42SE2, RYK, PPP3CC, SERAC1, PDE12, PDLIM7,
SEH1L, TOMM6, RFX3, TTC9C, PLP2, KLF11, SLC20A2, ZHX2, C2CD5, CENPT, ZNF785, RAB7A, RAB3A, KLC1, BRPF3, ZMYM5, ADAM9, HAUS5, LOC646762, SPRR1B, INAFM1, DIXDC1, ST7-OT4, GSTK1, PBK,
LYRM2, YME1L1, SIRAL2, PIK3R3, KIF14, CAD, ZNF227, OLMALINC, CCDC106, HOXC12, TAX1BP1, ERGIC3, ARL6IP4, REST, SEC23A, VPS37C, ZNF559, RP9P, CD44, GCGR, HNRNPC, NAAA, BBS12, ITGA1, ZC3H15,
IFT88, TONSL, KDM5A, SREK1IP1, WDFY3, PLK4, GRPEL1, RAB25, LRP12, CYSRT1, H3C7, ZNF254, ZNF860, SLC33A2, SELENOI, ZNF213, NOD2, NFKBIL1, SSH2, KCTD6, RALGAPB, RARA, AP3M2, RNF19A, SLC5A5,
JPH1, SF3A2, LGR4, CFAP418, MTMR6, MICOS10-NBL1, TRAM2, TMED9, C1orf159, NEK9, PNPLA4, TRIP4, CISD3, SRSF1, SLC27A3, EMP1, ZNRF2, MRPL4, AKR7A2, ARHGAP19-SLIT1, CHD6, TGOLN2, TMEM120A, STK32C, TXNDC11,
FBXL9P, MMGT1, ITPKB, INTS2, MYBBP1A, CSK, NSL1, MAFG, RBM33, OTUD4, FADS3, POLE4, TGIF2-RAB5IF, FGD1, MAD2L2, CCDC169-SOHLH2, ZBTB4, DOCK9, PCSK9, SMIM20, CASKIN2, ANKRD13A, EFCC1, GOLGB1, CPSF7,
BRD2, IQGAP2, CRELD2, SUN1, UGDH, FOXO3, GRK6, TMEM70, EIF3H, HDAC7, MSRB3, ATP6AP1, FAIM, SNX14, BACC1, HTR3A, CSNK1G2, NADK, HSF1, SNX13, ERMAP, MTRES1, DBI, TBC1D8, FKBP1A-SDCBP2,
MPP3, UBL5, C18orf63, KIFC2, PPARGC1B, ELP2, ZNF263, DUS3L, MTARC1, ARHGDIA, FST, AAGAB, FEM1B, ORC1, TIFA, GPR153, SOX13, IFT46, KIRREL1, SNX17, PCGF3, MOSPD2, KATNBL1, PIGM, MZT2B,
EDN2, LDHB, NRSN2, DHX38, VPS16, RNF2, TFCP2, PTGES2, SINHCAF, ATP6V0C, SYVN1, GART, CCDC144BP, LEPROTL1, HIGD2A, IRF1, MIR2276, IDH2, TVP23C, TTC19, DTX2, FKBP1B, SP1, ANKRD33B, QSER1,
LOC283332, PDGFB, LEO1, XRCC6, PPIA, RSRC1, MPG, NOA1, POLR3K, RGS10, FKTN, ADA, COL12A1, PABIR1, LARS1, TARDBP, PARN, MYO1G, SPECC1, ZDHHC14, PIK3R2, MIR548AA1, PPAN, TAB3, RBM4B,
SGO1, FNDC3A, TRAPPC2L, ACAP3, PRELID1, NNMT, SMC1A, LPXN, MPND, PAPSS2, SNORD46, ZNF333, TXLNA, ACBD7, MFAP3, ELL3, BTF3, LIMK2, ERI3, TRUB2, THUMPD1, CREB3L2, RPL36A, DAD1, CCDC47,
KRT10-AS1, POLR3G, GNPDA1, CCDC85A, DDX41, DENND5A, NDUFB1, TMEM161B, TP53TG1, KMT2E, ZFP41, SCAI, HDAC4, RNF216P1, TARBP1, IRS1, SDC1, PIGH, ULK1, SLC41A2, NSMCE2, LSM7, PCBP2, GNG5, RHOT1,
MGRN1, HMGN2, ZNF467, ZFP91, NIFK, CDKL1, SLC25A53, RSBN1, TOPBP1, KLHL22, GPX1, ZNF337, FUNDC1, ZNRF1, TMSB4X, DNAI7, DONSON, INSRR, WWC1, CD47, DCUN1D3, ACOT13, IKBIP, SMIM14, PHLPP1,
DAAM1, PLEKHJ1, MTRFR, LAGE3, MAFA, NEDD4, TRAPPC12, SNORD29, ABRAXAS1, STRN3, SHMT1, GXYLT1, CENPO, NUTF2, CASD1, ACTR5, PRC1, SF3A1, KLHDC10, MBTD1, MIIP, MSRA, ZNF488, SCP2, MORN4,
EDF1, BLOC1S4, MDM4, S100A14, NBPF1, ZC3H6, NINL, POU2AF1, PCMTD2, ATF1, CHMP4A, PRUNE1, DTWD1, ATP5PF, FOXP1, EIF5A2, ADNP2, LRRC14, CEP104, SNORD36B, CYB5R1, ORAI2, NPC2, ASAH1, FXR2,
TMEM267, SEPHS1, TPBG, PMEPA1, FAM161B, UPF1, SLC25A16, CDK16, COL4A3, ELOVL6, ORAI1, TSKU, MIR3687-1, MFHAS1, DGCR6L, CEP89, SHFL, MAZ, TMBIM6, NEURL1B, ANKRD27, PTDSS1, H4C9, DYNLL2, MACIR,
UPRT, HELQ, H3C1, WFDC2, TAF1A, ELOVL7, FOXA3, ANXA11, DCTN6, NOLC1, SEC63, LPIN3, CREBZF, RBL1, MFAP1, THRA, CNNM2, DEFB1, GCLC, EIF3J, NGLY1, ARFIP2, NFIA, SUPT7L, EXOSC1,
INKA1, VTRNA1-3, QTRT2, COPS5, ZFP1, UQCC6, SZT2, NCF1, ELP3, MSH4, SPAG9, DDX19B, MCM10, MAPKAPK5-AS1, RFC5, LTB4R, CGRRF1, SCFD1, DNAJC13, BRF2, PIGL, RAET1K, MRPS6, TEDC1, SESN1,
TMEM132A, BID, DBT, SPATA13, BFAR, PPP2R5C, MIR1539, RAB14, TMEM9B, CA9, FABP1, DHRS4, AXL, MRPL20, FCER2, MCRS1, TTK, TIPE1, C4BPB, MIR3654, NR1H3, UEVLD, GABARAPL1, NDUFB4, CYBA,
UBE2Z, NANOS1, LOC643339, TRNAU1AP, LINC00207, RGL2, LPCAT2, NEO1, ZFAND1, SLC39A14, PELI3, TUBA4A, PCSK7, FHIP1B, ZKSCAN8, MEMO1, PDS5A, DFFA, H3C13, CCNL2, TXNDC16, PACSIN2, HAGHL, SLC49A3, HNRNPUL2,
LOC642361, ACAA2, BBS1, ARAP3, BAHD1, OSM, MST1, CNOT6, OPRL1, AFAP1, ARAP1, CCT7, GINS1, KLHL20, MIR7-3, NSMCE4A, DENND2B, NOAZFP, SIL1, GCH1, UHRF2, PRSS23, LOC400548, PCBP4, PEX11G,
ALDH7A1, SH3KBP1, HSPA2, INCA1, CLSTN1, TRIP13, RPUSD2, PEX2, CWF19L1, PLEKHG3, RBM10, SPIN2B, MAN2B1, GAS5, MTMR9, FITM2, ENDOV, ZNF764, RAF1, EXOSC8, ARL3, TBCCD1, SLC16A6, HSPA8, KCNB1,
DSN1, RBM28, CNNM3, ADRB2, COQ9, SSX2IP, MIF, TSPAN19, LOC100506804, GLOD4, HEBP1, FURIN, ZDHHC6, TRIM2, ESRRA, PURB, TGM7, FLAD1, MED25, PDIA5, SAT1, PSIP1, ZNF326, TRAF5, ZFHX3,
PRELID2, PCTP, SLC25A4, ST3GAL3, FLNB, HCN2, SUGT1, FBXO4, ASGR1, KMT2D, ABHD17C, KDELR2, ABRAXAS2, NUDT3, KIF18A, EEF1D, SPATA24, FBXW11, JAZF1, SENP7, SF3B1, TSEN15, PHKG2, ADAMTSL4, NUP133,
DCLK2, SYNRG, RPL41, TEX264, BBLN, CTPS1, PIK3R1, RTCA, MIR663B, RAB4A, PHKB, UCHL5, RABEP1, CRYBA2, ZFP36L2, CDK5R1, BCAS3, ASH2L, PANK3, TIMM9, POGLUT3, SLC26A11, LARP6, RUSF1, BCL3,
SUFU, LPCAT4, S100A6, MTNAP1, ITGB8, MRPS2, PRXL2C, HOXC5, THAP3, UVSSA, AK3, NADSYN1, FAM174C, SLFN13, SLC17A9, FZD9, KLHL9, MESP1, LCMT2, IARS2, TGFBR1, OGG1, MCIDAS, EAPP, NUP155,
RPS14, MIR29A, PRPF18, ZFP30, PSMA3, SNAPC2, FOLR1, POLM, SNAP25, MIR4741, NTAN1, TET2, GSDME, AUNIP, STK25, KEAP1, RPL36, ESPN, MIR19A, PEDS1-UBE2V1, MRPL40, PDCD1LG2, DNAAF6, NEURL2, SELENOM,
SYT7, PRR15, RPL26L1, SMG5, MRPL1, XPC, PPM1F, MSL1, LRCH4, USP30, PLXNB3, RBM4, CFAP73, GTPBP4, LIMD1, NFE2, KIAA0319L, SMCO4, SRR, COX8A, ENO3, TMEM170B, MAN1A2, TTLL13, HSF2,
MYO1D, BROX, RARS2, INTS15, IRF2BPL, TRIM11, BANF1, VPS35L, COX15, CCDC97, SS18L1, HOMER3, GORAB, TMA16, KRTCAP2, NTMT1, TMEM198B, METTL25, ENTREP1, MGAT5B, PSMC6, RNF38, MYO1C, PWWP2A, EXD3,
NCOA2, WASL, LOC100133091, SURF6, STYK1, ARHGEF12, FBXL20, ASS1, HSPH1, ARHGEF18, ZCCHC8, CREB1, TCF7L2, ISOC2, USP47, BLNK, NIT2, TMEM256, NHS, MTERF1, ARMH3, CHMP2B, SLC39A9, DCAF15, LRRCC1,
CEP170, RNU12, AVPR2, HSPA13, YWHAZ, LOC100131347, DNAJB6, DPP3, ARG2, ELF3, NDUFB5, MSL2, C11orf91, GRK5, LINC01011, CRTC1, RIOK3, SPAG4, TUBGCP5, RSRC2, MRPL15, SMAGP, POLK, KLRC4-KLRK1, PTOV1,
PMS1, DNAJB1, TRAPPC9, FCRLB, FER, IPO13, ZBED8, UBE2I, PXYLP1, TMEM184B, PIGC, RNU11, ANKRD13C, EPC1, KMT5C, CCR10, NAP1L4, RRM1, RALGDS, RNF14, HINT2, CBX5, ANTKMT, P4HTM, TCF25,
EIF3F, RBAK-RBAKDN, CDC42EP4, SERPINA1, FBXW8, SNHG5, MAK16, CPNE8, KDM1B, IDNK, PSMD2, SIRT3, WNK1, MAP2K6, TMEM131L, TM4SF19-DYNLT2B, NRON, ZNF174, SLC43A2, NEK6, SNHG1, PARP16, CIMAP1B, SFXN4, ANAPC13,
SEPTIN6, SNORA80B, LOC100129361, CRTAP, TM2D1, CT83, PHAF1, TFDP2, GPAT4, GDF15, SENP3-EIF4A1, RHPN1-AS1, USP53, SLC25A12, ARFGAP2, HARS2, USP37, DDIAS, APBB2, DORIP1, FN3KRP, ST20-MTHFS, MIR4505, EEF1B2, IFNAR1,
PSEN1, SLC6A8, CKLF-CMTM1, PODXL, GPT, TARS1, KLHDC2, GMPPA, CS, SULT2B1, CES3, HMGCR, LLPH, MRPL12, E2F3, TRIM38, SLC35F3, PRDM10-DT, ANKMY2, TLE5, DCAF7, ZBTB43, ZBTB5, RNF130, OSR2,
H2AC20, MAEA, YIPF5, MAPK7, RNF41, LZTFL1, ZDHHC23, PCOTH, FBXW5, C15orf40, RARS1, SETD1B, OTUD3, RNF208, ZSCAN12, ABCA7, NPDC1, MEPCE, ADGRG1, KRT18, SAR1B, FDXACB1, PISD, MIR4529, FAM219B,
NACC2, MACROH2A1, GAA, FAM86HP, PGRMC1, LRRK1, PRR14L, RDH10, NSFL1C, HYPK, LATS1, RTL8C, GOT1, DCUN1D2, SAMM50, NAGPA, HYOU1, TMEM144, PWWP2B, RPS27L, BET1, CACTIN, PHLDB1, MIS18A, STK10,
GGT7, ASRGL1, SPATA2L, USP4, TIMP1, SBNO2, PADI1, MALL, TMEM109, SLC2A1, JOSD1, SGMS1, CCL28, INCENP, DROSHA, NHSL1-AS1, TSG101, NEK11, LOC728752, NACA, ZCCHC2, MRPL54, TMEM170A, CDCA2, MEX3D,
ANKRD40, GMEB2, QRICH1, NPM3, NDC80, ULBP3, HTATIP2, GFOD2, NMRK1, TCEANC, NICN1, HARS1, ERAP1, ZNF585B, RABL3, NUDT6, SAP30L, KNSTRN, VPS13C, TSGA10, HOXC11, RETREG2, RAD52, CYP4F11, CYP26B1,
LINGO1, TIMM22, SPA17, GOLM2, PDE3A, ITM2B, RASSF8, ZNF554, DNM2, ABI2, DCAF5, ARID1A, SH3BGR, ERCC1, LIMA1, SLC3A2, MIER3, CNOT8, SLC25A27, BOLA3-DT, SLCO4A1, RREB1, ERCC4, ATP5MF, MED26,
SNX11, PIP4K2C, ESF1, PPTC7, VCPIP1, TMED8, ATXN2, TASOR, NUP58, LOC439994, MACROD2, MOV10, MIR638, KIFC3, CCDC87, CCM2, ZFP64, YOD1, RWDD1, HPS3, TIMP3, PINX1, HSPA14, ALMS1, ZMAT5,
NDUFB10, SCD5, MKNK1, TBCK, CCNF, KCNJ18, ZNF770, DBP, TCEAL4, G3BP1, DDX31, PADI6, MIR4515, WDR45B, TMEM167A, ILKAP, MPC2, C1orf220, MIR3928, COX7C, BCL2L12, PTAR1, RPS5, ZNF112, KATNIP,
C5orf15, ARHGEF10, LINC00473, TUBGCP4, H4C8, RPL23AP53, ERO1B, ATP1B1, RBM45, HLA-DRB5, H4C4, STAMBPL1, GRAMD2A, KIF9, EPCIP-AS1, PPP2R2A, NODAL, ZNF559-ZNF177, FAAP100, SLFN11, ITGA5, SLCO3A1, ESYT2, RNF141, MTAP,
SWSAP1, ADM, DEPTOR, FBXO30, QRSL1, SUMO3, MZT1, CCNT2, SLC25A38, ASPM, DNAJB2, C2orf76, HAS3, WDR93, LRGUK, ERI2, TGFBI, SLC10A7, NDUFB8, ETNK1, SAMD4A, MRGPRG-AS1, UNC13D, MIR940, GSS,
CNNM4, RABGAP1, WASF2, PIBF1, N4BP1, SOCS5, ZCRB1, MIR4672, CYRIA, SGSM2, NARF, RHCG, LINC01816, SNAPC1, RPS6KB2, ANAPC11, MXD1, CENPC, LRP8, FAM47E, WWP1, STMN3, CDK5, GIN1, PDS5B,
CENPU, FLVCR1-DT, DHX15, HLA-DMB, DENND1B, VMA22, BNC1, TYMS, PMAIP1, RIF1, RANBP1, RHBDD3, SUMO1, TP53BP2, CCT3, ARHGAP25, PPIG, TRAPPC8, ATF2, HEXD, KHDC4, NAPRT, RTKN2, MED30, TM9SF2,
SNHG9, ABHD14B, NRBP1, FGF21, PEX11B, RRP1B, LOC100630918, IL17RA, RTRAF, WHRN, SACM1L, WDR5, MRPL10, SPTLC1, SEC24B-AS1, KIF20B, PNPT1, AGBL5, QTMAN, SLC5A3, KIF3A, TXNRD2, SNORA71E, E2F5, RPS6,
PMPCA, NHLRC3, TYSND1, NPAS4, SH3PXD2B, MIR632, PSMB10, NFATC2, LEPROT, TOR1AIP2, MIR1908, PSMA3-AS1, ALKBH5, RILP, DCAF4, CPPED1, WDR5B, ATAD1, MRM2, DSG2, INF2, CDC6, GLRX3, CPSF2, ARMCX5,
ASB9, ACYP2, ZNF718, RAB18, PPIC, DPY30, VPS26B, ITGAV, LOC730101, HASPIN, SHC3, TRIM28, CEP63, SPN, C19orf73, EPAS1, KMT5B, TRAPPC1, EXOC3L1, MOB1A, S100A2, PDHA1, SMC5, HECTD3, S1PR1,
HECW2, ATP6AP2, ZNF503, CCDC9, LOC730668, MMP9, CEP76, TPST1, SORT1, LMBRD2, E2F6, DNMBP, ZNF222, RALY, SLC7A4, FAAP24, LYAR, ACSF3, CBLN3, CRELD1, FAM86C1P, ANKRD2, MRGBP, TCEANC2, LOC284837,
CBY1, GINS3, TEX30, AMPD2

Gene set: ZKSCAN1
zinc finger with KRAB and SCAN domains 1. The ZKSCAN1 gene encodes a transcriptional regulator of the KRAB (Kruppel-associated box) subfamily of zinc finger proteins, which contain repeated Cys2-His2 (C2H2) zinc finger domains that are connected by conserved sequences, called H/C links (summarized by Tommerup and Vissing, 1995 [PubMed 7557990]). Transcriptional regulatory proteins containing tandemly repeated zinc finger domains are thought to be involved in both normal and abnormal cellular proliferation and differentiation. See ZNF91 (MIM 603971) for general information on zinc finger proteins.[supplied by OMIM, Jul 2010] (NCBI Entrez Gene Database, 7586)
Link: http://www.ncbi.nlm.nih.gov/gene/7586
